Relations of Homo sapiens LTB in curated interaction databases, through Pathway Commons

LTB interacts with LTA (DIP/BioGRID/HPRD) [PMID 7995952, 8621492, 9235946, 9317127]; LTBR (HPRD) [PMID 7916655]; SPI1 (IntAct) [PMID 33179750]; TAF1 (BIND) [PMID 12808131]; TNFRSF1A (BioGRID/HPRD) [PMID 7995952]; TNFSF14 (IntAct/HPRD) [PMID 10318773].
LTB is in a complex with LTA (CORUM) [PMID 9122217]; LTBR (CORUM) [PMID 9122217].